GO term: meiotic DNA double-strand break processing involved in reciprocal meiotic recombination
Species: Drosophila melanogaster
Database: Gene Ontology annotations
Description: The cell cycle process in which the 5' to 3' exonucleolytic resection of the DNA at the site of the break to form a 3' single-strand DNA overhang occurs resulting in double strand break formation and repair through a double Holliday junction intermediate.
Identifier: GO:0010705
Parent terms: is a meiotic DNA double-strand break processing; part of reciprocal meiotic recombination
Aspect: biological process
Evidence codes: IMP mutant phenotype

Genes annotated directly (2):
- corolla (corolla): involved in, IMP PMID:24913682
- trem (trade embargo): involved in, IMP PMID:21383963
